Set: protein localization to cleavage furrow (GO:1905345)
Species: Drosophila melanogaster
Database: FlyEnrichr library GO Biological Process GeneRIF Predicted zscore
Set type: genes predicted for the term from their co-expression with genes already linked to it

Genes (10):
Incenp, ncd, BubR1, Klp61F, Iswi, emb, IntS14, Nup154, pav, ball
